microRNA set: BC037034
Species: Mus musculus
Database: miEAA, miRTarBase mature

microRNAs (1):
- mmu-miR-7b-5p
